Cd33
Mus musculus, miEAA, miRTarBase mature

microRNAs (8):
- mmu-miR-3064-3p
- mmu-miR-3065-5p
- mmu-miR-3072-3p
- mmu-miR-421-3p
- mmu-miR-466d-5p
- mmu-miR-466i-5p
- mmu-miR-466k
- mmu-miR-466l-5p
